Organism: Homo sapiens
Source: Harmonizome dataset GO Cellular Component Annotations 2015
Set type: cellular component

Genes (429):
AAK1, ABI1, ACTB, ADAM10, ADCYAP1, ADD1, ADGRL1, ADORA1, ALS2, AMPH, ANK1, ANK2, ANK3, ANKS1B, AP3D1, APBA1, ARC, ARF1, ARHGAP32, ARRB2, ATAD1, ATP6V0D1, ATP6V1G2, AXIN1, AXIN2,
BCL2L1, BCR, BDNF, BIN1, BRSK1, BSN, CABP1, CABP4, CACFD1, CACNA1C, CACNG5, CACNG8, CAD, CADM1, CADPS2, CALCA, CAMK2A, CAMK2N1, CASK, CBLN1, CCK, CDH8, CDK16, CDK5, CDK5R1,
CHRM1, CHRM2, CHRM3, CHRM4, CHRM5, CHRNA1, CHRNA10, CHRNA2, CHRNA3, CHRNA4, CHRNA5, CHRNA6, CHRNA9, CHRNB1, CHRNB2, CHRNB3, CHRNB4, CHRND, CHRNE, CHRNG, CLCN3, CLN3, CLSTN1, CLSTN2, CLSTN3,
CNGB1, CNIH2, CNIH3, CNKSR2, CNTNAP4, COMT, COPS4, COPS5, CPEB1, CPEB4, CRIPT, CTTNBP2, DAB1, DAG1, DBNL, DDC, DENND1A, DISC1, DLG1, DLG2, DLG3, DLG4, DLGAP1, DLGAP2, DLGAP3,
DMD, DMXL2, DNAJA3, DNAJC5, DNM1L, DNM2, DNM3, DOC2A, DOC2B, DPYSL2, DRD2, DRD4, DTNBP1, EPHA4, EPHA7, EPS8, ERC1, ERC2, F2R, FAIM2, FBXO45, FOSL1, FYN, FZD3, GABBR1,
GABBR2, GABRA1, GABRA2, GABRA3, GABRA4, GABRA5, GABRA6, GABRB1, GABRB2, GABRB3, GABRD, GABRE, GABRG1, GABRG2, GABRG3, GABRP, GABRQ, GABRR1, GABRR2, GABRR3, GAD2, GAP43, GHRH, GIPC1, GLRA1,
GLRA2, GLRA3, GLRA4, GLRB, GOPC, GPER1, GPHN, GRIA1, GRIA2, GRIA3, GRIA4, GRID1, GRID2, GRID2IP, GRIK1, GRIK2, GRIK3, GRIK4, GRIK5, GRIN1, GRIN2A, GRIN2B, GRIN2C, GRIN2D, GRIN3A,
GRIN3B, GRIP1, GRM1, GRM2, GRM3, GRM4, GRM5, GRM6, GRM7, GRM8, HAP1, HCN4, HCRT, HOMER1, HOMER2, HOMER3, HTR3A, HTR3B, ICA1, IFNGR1, IL1RAPL1, ILK, IQSEC3, ITGA3, ITGA8,
ITGB1, ITPR1, KCNA1, KCNA2, KCNB1, KCNC2, KCND2, KCNJ4, KCNK9, KCTD12, KCTD16, KCTD8, KLHL17, L1CAM, LGI3, LIN7A, LIN7B, LIN7C, LRFN1, LRFN2, LRFN3, LRP4, LRP8, LRRC4, LRRC4B,
LRRC4C, LRRC7, LRRK2, LRRTM1, LRRTM2, LRRTM3, LRRTM4, LYN, LZTS1, LZTS3, MAGEE1, MAGI2, MAP1B, MAPK8IP2, MFF, MIB1, MINK1, MME, MPDZ, MPP4, MT3, MTMR2, MUSK, NCS1, NDUFS7,
NECTIN1, NECTIN3, NETO1, NETO2, NEURL1, NGFR, NIPSNAP1, NLGN1, NLGN2, NLGN4X, NLGN4Y, NMU, NPTN, NRXN1, NSF, NSG1, NSMF, NTRK2, NUFIP1, OPHN1, OPRD1, OTOF, OXT, P2RX1, P2RX2,
P2RX3, P2RX4, P2RX6, P2RX7, P2RY1, PCDH8, PCLO, PDE2A, PDLIM5, PFN2, PI4K2A, PICALM, PICK1, PJA2, PKP4, PLCB4, PPFIA1, PPFIA2, PPFIA3, PPFIA4, PPT1, PRKCG, PRR7, PRSS12, PSD3,
PTCH1, PTEN, PTK2B, PTPRN2, RAB11B, RAB3A, RAB3B, RAB3C, RAB3D, RAB5A, RAB8A, RAB8B, RABAC1, RAPSN, RGS14, RIMS1, RIMS2, RIMS3, RIMS4, RPH3A, RUSC1, SCAMP1, SCAMP5, SCRIB, SEMA4C,
SEMA4F, SEPTIN5, SEPTIN6, SH2D5, SHANK1, SHANK2, SHANK3, SHARPIN, SHC4, SIPA1L1, SLC17A5, SLC17A6, SLC17A7, SLC17A8, SLC18A2, SLC2A8, SLC30A3, SLC32A1, SLC40A1, SLC6A17, SNAP25, SNAPIN, SNCA, SNCAIP, SNCB,
SNPH, SNTA1, SORCS3, SOS1, SPHK1, SPOCK1, SRC, SRCIN1, SRGAP2, SRPX2, SSPN, STON2, STRN, STX11, STX19, STX1A, STX1B, STX2, STX3, STX4, STXBP5, SV2A, SV2B, SV2C, SVOP,
SYDE1, SYN1, SYN2, SYN3, SYNDIG1, SYNE1, SYNGR1, SYNGR2, SYNGR3, SYNGR4, SYNPO, SYNPR, SYP, SYPL1, SYPL2, SYT1, SYT10, SYT11, SYT12, SYT17, SYT2, SYT3, SYT4, SYT5, SYT6,
SYT7, SYT8, SYT9, SYTL4, TAMALIN, TANC1, TBC1D24, TH, TMEM163, TMEM240, TOR1A, TPRG1L, TRAPPC4, TRIM9, TRPV1, UNC13A, UNC13B, UNC13C, UTRN, VAMP1, VAMP2, VAMP3, VAMP5, VTI1A, VTI1B,
YWHAZ, ZC4H2, ZNRF1, ZNRF2

Gene list: synapse part
Any constituent part of a synapse, the junction between a nerve fiber of one neuron and another neuron or muscle fiber or glial cell. (Gene Ontology, GO_0044456)
Link: http://amigo.geneontology.org/amigo/term/GO:0044456
